GO term: cell junction assembly
Species: Canis lupus familiaris
Database: Gene Ontology annotations
Description: A cellular process that results in the aggregation, arrangement and bonding together of a set of components to form a cell junction.
Identifier: GO:0034329
Parent terms: is a cellular component assembly; is a cell junction organization
Child terms with annotated genes: cell-cell junction assembly (72); cell-substrate junction assembly (17); synapse assembly (62)
Aspect: biological process
Evidence codes: IEA electronic annotation; ISS sequence or structural similarity

Genes annotated directly (2):
- RHOA (ras homolog family member A): involved in, ISS
- CDC42 (cell division cycle 42): involved in, ISS

Genes annotated directly: involved in, IEA (8):
CLDN19 CLDN3 MYO9A OPHN1 SH3BP1 TLN1 TLN2 VMP1

Further genes annotated to more specific terms (144):
- A0A8I3NGQ0
- A0A8I3PXP0
- A0A8I3RV54
- ACTN2 (actinin alpha 2)
- ACTN3 (actinin alpha 3)
- ADD2 (adducin 2)
- ADGRF1 (adhesion G protein-coupled receptor F1)
- ADGRL3 (adhesion G protein-coupled receptor L3)
- BDNF (brain derived neurotrophic factor)
- BSN (bassoon presynaptic cytomatrix protein)
- C1QL2 (complement C1q like 2)
- C1QL3 (complement C1q like 3)
- CADM1 (cell adhesion molecule 1)
- CD9 (CD9 molecule)
- CDH1 (cadherin 1)
- CDH10 (cadherin 10)
- CDH11 (cadherin 11)
- CDH12 (cadherin 12)
- CDH13 (cadherin 13)
- CDH15 (cadherin 15)
- CDH16 (cadherin 16)
- CDH17 (cadherin 17)
- CDH18 (cadherin 18)
- CDH19 (cadherin 19)
- CDH2 (cadherin 2)
- CDH20 (cadherin 20)
- CDH22 (cadherin 22)
- CDH24 (cadherin 24)
- CDH26 (cadherin 26)
- CDH3 (cadherin 3)
- CDH4 (cadherin 4)
- CDH5 (cadherin 5)
- CDH6 (cadherin 6)
- CDH7 (cadherin 7)
- CDH8 (cadherin 8)
- CDH9 (cadherin 9)
- CDHR1 (cadherin related family member 1)
- CLDN1 (claudin 1)
- CLDN11 (claudin 11)
- CLDN18 (claudin 18)
- CLDN5 (claudin 5)
- CLDN6 (claudin 6)
- CLDN9 (claudin 9)
- CLSTN2 (calsyntenin 2)
- COL17A1 (collagen type XVII alpha 1 chain)
- CORO2B (coronin 2B)
- CRKL (CRK like proto-oncogene, adaptor protein)
- CSMD2 (CUB and Sushi multiple domains 2)
- CTNNB1 (catenin beta 1)
- CTTN (cortactin)
- DAG1 (dystroglycan 1)
- DLG1 (discs large MAGUK scaffold protein 1)
- DSG2 (desmoglein 2)
- DSG3 (desmoglein 3)
- DST (dystonin)
- DVL1 (dishevelled segment polarity protein 1)
- ECT2 (epithelial cell transforming 2)
- EFHC2 (EF-hand domain containing 2)
- ERBB4 (erb-b2 receptor tyrosine kinase 4)
- ESAM (endothelial cell adhesion molecule)
- FAT4 (FAT atypical cadherin 4)
- FBF1 (Fas binding factor 1)
- FBXO45 (F-box protein 45)
- FERMT2 (FERM domain containing kindlin 2)
- FLCN (folliculin)
- FLRT3 (fibronectin leucine rich transmembrane protein 3)
- FN1 (fibronectin 1)
- GABRA1 (gamma-aminobutyric acid type A receptor subunit alpha1)
- GABRA2 (gamma-aminobutyric acid type A receptor subunit alpha2)
- GABRA3 (gamma-aminobutyric acid type A receptor subunit alpha3)
- GABRA4 (gamma-aminobutyric acid type A receptor subunit alpha4)
- GABRA5 (gamma-aminobutyric acid type A receptor subunit alpha5)
- GABRB2 (gamma-aminobutyric acid type A receptor subunit beta2)
- GABRB3 (gamma-aminobutyric acid type A receptor subunit beta3)
- GABRE (gamma-aminobutyric acid type A receptor subunit epsilon)
- GABRG1 (gamma-aminobutyric acid type A receptor subunit gamma1)
- GABRG2 (gamma-aminobutyric acid type A receptor subunit gamma2)
- GABRG3 (gamma-aminobutyric acid type A receptor subunit gamma3)
- GJA5 (gap junction protein alpha 5)
- GJB2 (gap junction protein beta 2)
- GJB6 (gap junction protein beta 6)
- GJC1 (gap junction protein gamma 1)
- GRID2 (glutamate ionotropic receptor delta type subunit 2)
- HAPLN4 (hyaluronan and proteoglycan link protein 4)
- ILDR1 (immunoglobulin like domain containing receptor 1)
- ITGB4 (integrin subunit beta 4)
- JAM3 (junctional adhesion molecule 3)
- KIRREL3 (kirre like nephrin family adhesion molecule 3)
- LAMC1 (laminin subunit gamma 1)
- LGI2 (leucine rich repeat LGI family member 2)
- LOC489647 (cadherin-1-like)
- LRP4 (LDL receptor related protein 4)
- LRRC4 (leucine rich repeat containing 4)
- LSR (lipolysis stimulated lipoprotein receptor)
- MARVELD2 (MARVEL domain containing 2)
- MPDZ (multiple PDZ domain crumbs cell polarity complex component)
- NLGN1 (neuroligin 1)
- NLGN2 (neuroligin 2)
- NLGN3 (neuroligin 3)
- NLGN4X (neuroligin 4 X-linked)
- NPAS4 (neuronal PAS domain protein 4)
- NPHS1 (NPHS1 adhesion molecule, nephrin)
- NR1H4 (nuclear receptor subfamily 1 group H member 4)
- NRXN2 (neurexin 2)
- NRXN3 (neurexin 3)
- NTNG2 (netrin G2)
- OCEL1 (occludin/ELL domain containing 1)
- OCLN (occludin)
- PATJ (PATJ crumbs cell polarity complex component)
- PCLO (piccolo presynaptic cytomatrix protein)
- PECAM1 (platelet and endothelial cell adhesion molecule 1)
- PIP5K1A (phosphatidylinositol-4-phosphate 5-kinase type 1 alpha)
- PKP1 (plakophilin 1)
- PKP2 (plakophilin 2)
- PKP3 (plakophilin 3)
- PKP4 (plakophilin 4)
- PLEC (plectin)
- PLXNA1 (plexin A1)
- PLXNA4 (plexin A4)
- PLXNB1 (plexin B1)
- PLXNC1 (plexin C1)
- PLXND1 (plexin D1)
- POF1B (POF1B actin binding protein)
- PTPRD (protein tyrosine phosphatase receptor type D)
- PTPRO (protein tyrosine phosphatase receptor type O)
- RAB13 (RAB13, member RAS oncogene family)
- RAB29 (RAB29, member RAS oncogene family)
- RCC2 (regulator of chromosome condensation 2)
- RHOC (ras homolog family member C)
- RHOD (ras homolog family member D)
- SDK1 (sidekick cell adhesion molecule 1)
- SDK2 (sidekick cell adhesion molecule 2)
- SHANK3 (SH3 and multiple ankyrin repeat domains 3)
- SMAD7 (SMAD family member 7)
- SRGAP2 (SLIT-ROBO Rho GTPase activating protein 2)
- TAOK2 (TAO kinase 2)
- TBCD (tubulin folding cofactor D)
- TJP1 (tight junction protein 1)
- TRPV4 (transient receptor potential cation channel subfamily V member 4)
- VCL (vinculin)
- WDR1 (WD repeat domain 1)
- WHAMM (WASP homolog associated with actin, golgi membranes and microtubules)
- ZDHHC12 (zinc finger DHHC-type palmitoyltransferase 12)
- ZDHHC2 (zDHHC palmitoyltransferase 2)
